Organism: Sus scrofa
Source: Gene Ontology annotations
Aspect: molecular function
Evidence codes: IBA biological aspect of ancestor

Genes annotated directly (1):
- EPCAM (epithelial cell adhesion molecule): enables, IBA

GO term: cadherin binding involved in cell-cell adhesion
Any cadherin binding that occurs as part of the process of cell-cell adhesion.
Identifier: GO:0098641
Parent terms: is a cadherin binding; is a cell-cell adhesion mediator activity
